# bisphosphoglycerate mutase activity

Organism: Danio rerio
Source: Gene Ontology annotations
Aspect: molecular function
Evidence codes: IEA electronic annotation

Catalysis of the reaction: 3-phospho-D-glyceroyl phosphate = 2,3-bisphospho-D-glycerate.

Genes annotated directly (1):
- pgam1b (phosphoglycerate mutase 1b): enables, IEA

Identifier: GO:0004082
Parent terms: is a intramolecular phosphotransferase activity
